GO term: protein deubiquitination
Species: Xenopus tropicalis
Database: Gene Ontology annotations
Description: The removal of one or more ubiquitin groups from a protein.
Identifier: GO:0016579
Synonyms: deubiquitination; protein deubiquitinylation; protein deubiquitylation
Parent terms: is a protein modification by small protein removal
Child terms with annotated genes: monoubiquitinated protein deubiquitination (2); protein K29-linked deubiquitination (1); protein K11-linked deubiquitination (1); protein K6-linked deubiquitination (1); protein K63-linked deubiquitination (12); protein K48-linked deubiquitination (7); protein deubiquitination involved in ubiquitin-dependent protein catabolic process (3); protein linear deubiquitination (2); protein K33-linked deubiquitination (1)
Aspect: biological process
Evidence codes: IEA electronic annotation; ISS sequence or structural similarity

Genes annotated directly (2):
- bap1 (BRCA1 associated deubiquitinase 1): acts upstream of or within, ISS
- otud6b (OTU deubiquitinase 6B): acts upstream of or within, ISS

Genes annotated directly: acts upstream of or within, IEA (59):
atxn3, cyld, josd1, josd2, LOC100488183, LOC100489307, LOC101735032, LOC108644520, LOC108645187, LOC116407691, LOC116410988, LOC116412254, otub1, otub2, otud7a, otud7b, stambp, stambpl1, uchl3, uchl5, usp1, usp12, usp12b, usp13, usp14,
usp15, usp16, usp18, usp19, usp2, usp21, usp22, usp24, usp25, usp28, usp3, usp31, usp32, usp34, usp35, usp36, usp37, usp38, usp39, usp4, usp40, usp42, usp42l, usp43, usp45,
usp47, usp48, usp49, usp5, usp53, usp54, usp7, usp8, usp9x

Genes annotated directly: acts upstream of or within, IEA; ISS (5):
- usp44 (ubiquitin specific peptidase 44)
- usp20 (ubiquitin specific peptidase 20)
- usp30 (ubiquitin specific peptidase 30)
- usp33 (ubiquitin specific peptidase 33)
- usp10 (ubiquitin specific peptidase 10)

Further genes annotated to more specific terms (10):
- brcc3 (BRCA1/BRCA2-containing complex subunit 3)
- mindy3 (MINDY lysine 48 deubiquitinase 3)
- otulin (OTU deubiquitinase with linear linkage specificity)
- mindy4b (to MINDY family member 4)
- abraxas2 (abraxas 2, BRISC complex subunit)
- otud4 (OTU deubiquitinase 4)
- zranb1 (zinc finger RANBP2-type containing 1)
- mindy4 (MINDY lysine 48 deubiquitinase 4)
- otud5 (OTU deubiquitinase 5)
- spata2 (spermatogenesis associated 2)
